# insulin processing

Organism: Rattus norvegicus
Source: Gene Ontology annotations
Aspect: biological process
Evidence codes: IDA direct assay; IEA electronic annotation; IMP mutant phenotype; ISO sequence orthology; ISS sequence or structural similarity

The formation of mature insulin by proteolysis of the precursor preproinsulin. The signal sequence is first cleaved from preproinsulin to form proinsulin; proinsulin is then cleaved to release the C peptide, leaving the A and B chains of mature insulin linked by disulfide bridges.

Genes annotated directly (9):
- Cpe (carboxypeptidase E): acts upstream of or within, ISO | involved in, IMP PMID:12829804; IDA PMID:2822027; IEA; ISO
- Ero1b (endoplasmic reticulum oxidoreductase 1 beta): acts upstream of or within, ISO | involved in, ISO
- Hid1 (HID1 domain containing): acts upstream of or within, ISO
- Ins2 (insulin 2): involved in, IEA; ISO
- P4hb (prolyl 4-hydroxylase subunit beta): involved in, IEA; ISO
- Pcsk1 (proprotein convertase subtilisin/kexin type 1): involved in, ISO
- Pcsk2 (proprotein convertase subtilisin/kexin type 2): involved in, ISO
- Slc30a8 (solute carrier family 30 member 8): involved in, IEA; ISO
- Yipf5 (Yip1 domain family, member 5): involved in, ISS; ISO

Identifier: GO:0030070
Parent terms: is a peptide hormone processing; is a insulin metabolic process
